# Crx (cone-rod homeobox)

Organism: Mus musculus
Source: TFLink, small-scale evidence

Targets (12):
- Nr2e3 (nuclear receptor subfamily 2, group E, member 3): chromatin immunoprecipitation assay, inferred by curator [GTRD, TRRUST]; PMID 29087512, 27924024, 18294621
- Fam161a (family with sequence similarity 161, member A): inferred by curator [TRRUST]; PMID 29087512, 20705278
- Rho (rhodopsin): chromatin immunoprecipitation assay, inferred by curator [GTRD, TRRUST]; PMID 15781457, 29087512, 27924024, 15277472
- Pde6a (phosphodiesterase 6A, cGMP-specific, rod, alpha): inferred by curator [TRRUST]; PMID 29087512, 15001570
- Sag (S-antigen, retina and pineal gland (arrestin)): chromatin immunoprecipitation assay, inferred by curator [GTRD, TRRUST]; PMID 10336455, 29087512, 9390516, 27924024
- Kcnv2 (potassium channel, subfamily V, member 2): chromatin immunoprecipitation assay, inferred by curator [GTRD, TRRUST]; PMID 24664678, 29087512, 27924024
- Samd7 (sterile alpha motif domain containing 7): chromatin immunoprecipitation assay, inferred by curator [GTRD, TRRUST]; PMID 23565263, 29087512, 27924024
- Rbp3 (retinol binding protein 3, interstitial): inferred by curator [TRRUST]; PMID 29087512, 9390516, 15277472
- Rnf7 (ring finger protein 7): inferred by curator [TRRUST]; PMID 10336455, 29087512, 9390516
- Samd11 (sterile alpha motif domain containing 11): chromatin immunoprecipitation assay, inferred by curator [GTRD, TRRUST]; PMID 16539743, 29087512, 27924024
- Pde6b (phosphodiesterase 6B, cGMP, rod receptor, beta polypeptide): chromatin immunoprecipitation assay, inferred by curator [GTRD, TRRUST]; PMID 15781457, 29087512, 9390516, 27924024
- Rs1 (retinoschisis (X-linked, juvenile) 1 (human)): chromatin immunoprecipitation assay, inferred by curator [GTRD, TRRUST]; PMID 18927113, 29087512, 27924024
